membrane protein complex
Mus musculus, Gene Ontology annotations

Any protein complex that is part of a membrane.

Identifier: GO:0098796
Parent terms: is a protein-containing complex; part of membrane
Child terms with annotated genes: glycosylphosphatidylinositol-N-acetylglucosaminyltransferase (GPI-GnT) complex (8); ESCRT I complex (12); ESCRT II complex (3); ESCRT III complex (11); ER ubiquitin ligase complex (7); signal recognition particle receptor complex (3); signal peptidase complex (7); phosphatidylinositol 3-kinase complex (19); oligosaccharyltransferase complex (14); fatty acid elongase complex (2); proton-transporting two-sector ATPase complex (50); meprin A complex (2); membrane coat (102); AP-type membrane coat adaptor complex (47); HOPS complex (12); retromer complex (21); retromer, tubulation complex (5); retromer, cargo-selective complex (4); NADH dehydrogenase complex (47); SNARE complex (48); endoplasmic reticulum Sec complex (1); Sec62/Sec63 complex (1); dolichyl-phosphate-mannose-protein mannosyltransferase complex (2); SREBP-SCAP complex (3); SREBP-SCAP-Insig complex (3); proton-transporting two-sector ATPase complex, proton-transporting domain (15); proton-transporting two-sector ATPase complex, catalytic domain (13); VCP-NPL4-UFD1 AAA ATPase complex (9); Vps55/Vps68 complex (4); Derlin-1-VIMP complex (2); Derlin-1 retrotranslocation complex (8); GPI-anchor transamidase complex (5); MHC class I peptide loading complex (18); TAP complex (3); UDP-N-acetylglucosamine transferase complex (9); respiratory chain complex II (succinate dehydrogenase) (4); lipopolysaccharide receptor complex (5); pore complex (23); chaperone-mediated autophagy translocation complex (1); Tapasin-ERp57 complex (2); cargo receptor complex (4); PAS complex (3); translocon complex (6); clathrin complex (8); Nem1-Spo7 phosphatase complex (2); Ragulator complex (6); EMC complex (12); plasma membrane protein complex (658); outer mitochondrial membrane protein complex (16); inner mitochondrial membrane protein complex (49); nuclear membrane protein complex (12); ankyrin-1 complex (7); transmembrane transporter complex (449); STING complex (1); IRE1-TRAF2-ASK1 complex (4); phospholamban complex (1); rod photoreceptor phosphodiesterase 6 complex (2)
Aspect: cellular component
Further genes annotated only to more specific terms: 1286
Evidence codes: IEA electronic annotation; ISO sequence orthology

Genes annotated directly (3):
- Slc1a2 (solute carrier family 1 (glial high affinity glutamate transporter), member 2): part of, ISO; IEA
- Slc1a3 (solute carrier family 1 (glial high affinity glutamate transporter), member 3): part of, ISO
- Slc1a6 (solute carrier family 1 (high affinity aspartate/glutamate transporter), member 6): part of, ISO
